histone H3-K14 acetyltransferase complex
Caenorhabditis elegans, Gene Ontology annotations

A protein complex that can catalyze the acetylation of lysine at position 14 in histone H3.

Identifier: GO:0036409
Synonyms: H3-K14 histone acetyltransferase complex; histone acetyltransferase complex (H3-K14 specific); histone H3 Lys 14 (H3K14) acetyltransferase complex; histone H3K14 acetyltransferase complex
Parent terms: is a H3 histone acetyltransferase complex; is a nuclear protein-containing complex
Aspect: cellular component
Evidence codes: IBA biological aspect of ancestor

Genes annotated directly (1):
- mys-4 (Histone acetyltransferase): part of, IBA
